# Marinesco-Sjögren syndrome

Organism: Homo sapiens
Source: Orphanet rare diseases and associated genes

A rare autosomal recessive disorder characterized by cerebellar ataxia, early-onset bilateral cataracts, chronic myopathy; additional features are delayed motor development and variable intellectual disability, hypergonadotrophic hypogonadism and delayed puberty, and short stature.

Associated genes (1):
- SIL1 (SIL1 nucleotide exchange factor): disease-causing germline mutation(s) (loss of function), PMID:20301371 PMID:16650075

Identifier: ORPHA:559
Parent terms: is a Syndromic epicanthus; is a Cerebellar ataxia with peripheral neuropathy; is a Autosomal recessive degenerative and progressive cerebellar ataxia; is a Rare syndromic intellectual disability without multiple congenital anomalies/dysmorphic syndrome; is a Syndromic genetic disorder with strabismus; is a Syndromic genetic cataract; is a Syndromic disorder with strabismus; is a Syndromic cataract
